Organism: Homo sapiens
Source: Harmonizome dataset DGIdb Drug Targets 2026
Set type: drug
Association: protein-drug associations by data aggregation and curation
Measurement: association by data aggregation

Genes (30):
CD84, GBP6, PTTG1, CARD8, EYA4, ZNF816, HLA-E, PSORS1C1, CERS6, KLRD1, NCR3, ATP5F1E, NFATC2, TNFRSF1B, SLCO1C1, MAP3K1, NFKBIA, FCGR2B, GHRL, NLRP3, IL10, ALPL, TLR9, HLA-B, TNF,
IL6, HLA-DRB1, CSF2, NFKB1, VDR

Gene list: ETANERCEPT
Link: https://dgidb.org/results?searchType=drug&searchTerms=ETANERCEPT
